Organism: Homo sapiens
Source: DSigDB
Evidence: approved drug, PubChem bioassay activity

Targets (1):
- ADRB1 (adrenoceptor beta 1): IC50 0.731 uM

Compound: acebutolol
